microRNA set: S-nitrosoglutathione binding (GO:0035730)
Species: Homo sapiens
Database: miEAA, GO Annotations indirect mature

microRNAs (5):
- hsa-miR-133a-3p
- hsa-miR-92a-3p
- hsa-miR-26b-5p
- hsa-miR-133b
- hsa-miR-513a-3p
